muscular dystrophy-dystroglycanopathy (congenital with impaired intellectual development), type B, 1
Homo sapiens, GenCC gene-disease validity submissions

Identifier: MONDO:0013159

Genes (1):
- POMT1 (protein O-mannosyltransferase 1): strong (autosomal recessive, Labcorp Genetics (formerly Invitae)) PMID:12369018 PMID:15637732
